Gene list: endoplasmic reticulum lumen (GO:0005788)
Species: Caenorhabditis elegans
Database: WormEnrichr library GO Cellular Component AutoRIF Predicted zscore
Set type: genes predicted for the term from their co-expression with genes already linked to it

Genes (200):
aagr-3, aagr-4, aass-1, AC3.5, acn-1, acs-5, agef-1, alh-3, aman-2, apa-2, atn-1, bli-3, blmp-1, C05D12.3, C09F9.2, C14B9.2, C14H10.3, C15H9.4, C34F6.10, C37C3.2, C44B7.11, C50D2.7, calu-1, catp-7, cdh-1,
cdh-10, cdh-12, cdh-7, chc-1, copa-1, copb-1, copb-2, copd-1, copg-1, coq-8, cst-2, ctsa-2, daf-8, dapk-1, dct-6, dec-7, dhcr-24, dnbp-1, dnj-7, dpy-18, dpyd-1, dre-1, dsc-4, eat-17, eat-6,
eef-1A.2, eelo-2, elo-3, emb-9, emc-1, enpl-1, epg-3, epg-5, epi-1, eps-8, erm-1, esyt-2, F07A11.4, F09B12.3, F13D2.1, F21C10.7, F47B7.2, F55H12.3, fasn-1, fbn-1, fbxl-3, fce-1, fdgt-1, gck-4, gcp-2.1,
gei-1, gly-3, gly-5, gly-7, gon-1, gon-2, gpdh-3, grh-1, haf-4, haf-9, hgap-2, him-4, hir-1, hrg-11.3, hsp-3, hum-6, hyl-2, ifb-1, igcm-1, inx-16, irg-7, itx-1, K02F3.2, kcc-1, kcc-2,
klf-1, klp-4, kola-2, kola-5, lam-2, let-2, let-268, let-805, lrp-1, lrp-2, maph-1.1, math-26, mca-3, mct-3, mig-23, mrp-1, mrp-3, mrp-5, mua-3, myrf-1, nas-37, ncr-1, nep-17, nep-2, nep-22,
nhx-8, nid-1, noah-1, nra-2, nra-4, oac-46, pamn-1, pan-1, par-1, pat-2, pcca-1, pcp-2, pcp-3, pdi-3, pes-7, pezo-1, pgm-2, phy-2, pod-2, ppk-3, ptc-3, ptr-1, ptr-14, ptr-21, pxn-1,
pxn-2, R07E3.1, R148.3, rbc-1, rig-6, rml-4, sca-1, scav-1, scyl-1, sec-23, sec-24.1, sec-61.A, sel-2, smp-2, spin-1, spl-1, sptl-1, sptl-2, sym-1, T03D8.6, T04B8.5, T16G12.1, T21C9.6, T28C6.7, tag-123,
tat-5, tbc-14, tep-1, tln-1, tub-2, tyr-6, uggt-1, unc-116, unc-32, unc-52, uso-1, vab-10, vab-19, vgln-1, vha-6, wdr-62, xdh-1, Y37E3.17, Y41D4A.4, Y43F4A.1, Y47D9A.1, Y54F10AM.8, Y65B4BL.1, ZC506.1, zoo-1
